microRNA set: APOF
Species: Homo sapiens
Database: miEAA, miRTarBase mature

microRNAs (2):
hsa-miR-324-5p, hsa-miR-26b-5p
